# vestibulocochlear nerve structural organization

Organism: Mus musculus
Source: Gene Ontology annotations
Aspect: biological process
Evidence codes: IEA electronic annotation; IMP mutant phenotype

The process that contributes to the act of creating the structural organization of the vestibulocochlear nerve. This process pertains to the physical shaping of a rudimentary structure. This sensory nerve innervates the membranous labyrinth of the inner ear. The vestibular branch innervates the vestibular apparatus that senses head position changes relative to gravity. The auditory branch innervates the cochlear duct, which is connected to the three bony ossicles which transduce sound waves into fluid movement in the cochlea.

Genes annotated directly (2):
- Nrp1 (neuropilin 1): involved in, IMP PMID:18356247; IEA
- Nrp2 (neuropilin 2): involved in, IMP PMID:18356247; IEA

Identifier: GO:0021649
Synonyms: vestibulocochlear nerve structural organisation
Parent terms: is a cranial nerve structural organization; part of vestibulocochlear nerve morphogenesis
